Organism: Homo sapiens
Source: ChEA3 tissue library, ovary
Content: genes co-expressed with the factor in samples of this tissue

Co-expressed genes (300):
GNRH2, FOXO6, RPL13P6, GGA3, RP11-154D3.1, KNOP1P2, SIRPAP1, RP11-378J18.10, AP004290.1, RSPO4, RP3-465N24.5, FOXP3, RIPOR3, NUTM2B, PRSS30P, DNAAF8, PFN1P9, FIZ1, CASZ1, BTBD6P1, CICP14, TMEM121, RFX1, SPI1, LILRB1,
ANKRD61, XX-FW81066F1.2, RP5-937E21.8, SMPD4P1, WASF1P1, PPP1R11P1, AP000563.2, ZNF316, WDR24, TRIOBP, FUNDC2P4, FGFRL1, CTD-2562G15.2, RP11-433C9.3, AC004062.2, UBL5P4, CTD-2535P7.1, PGAM1P13, RP11-69H7.4, AC006499.1, CTC-320C6.1, RP11-326L9.2, FRG2MP, GOLGA2P4, CYP4F30P,
RPL32P34, TUBBP9, ARL5AP4, FRG2DP, ANKRD26P2, LAMA5, PASK, CNGA2, ZIC1, PIP4K2B, OR10AC1, AC092570.3, IGHV3-60, RP11-24M17.5, ANKRD36P1, VDAC1P3, TSPAN11, DEFB132, RP4-566D2.1, CCT4P2, ZRSR2, NRBF2P3, WDR6, ATN1, RPL32P9,
RPL31P2, MC1R, ARID3B, OVOL3, JAKMIP1, RP11-460B17.1, MAU2, ZSWIM4, HMGB3P9, MAS1, RP11-507M3.1, WASH6P, RP11-543B16.2, NEURL4, AC011290.5, RP11-365F18.3, RP4-614C10.1, MIB2, CKLF-CMTM1, ZFP64P1, ST3GAL3, ULK1, RP11-346C16.2, SH3TC1, PLXNA1,
RP11-692M12.5, LRPAP1, SC22CB-1E7.1, PACS2, OSBPL7, RP11-247I13.3, SHISAL2A, YPEL5P1, TUBGCP6, GPR17, CACNA2D2, LFNG, PKNOX1, ADGRL1, VSIG8, DNM1P51, TUBA3C, CRIPAK, GLULP6, RP11-745H7.1, MYO9B, CC2D1A, TMEM175, RP11-645C24.4, RP13-608F4.5,
HNRNPA1P29, ZNF513, RP11-121C6.4, FNTB, INSYN2A, RP11-403E24.1, ABHD16B, BRD4, DGKQ, ELOA3P, INTS1, ACTL7B, IGLV1-36, TMEM201, GJC2, RP11-15E1.4, LL22NC03-24A12.9, GOLGA2P9, KCNT1, SNX21, TSPEAR, INF2, RP11-65J3.6, PHF5AP1, NOD2,
OBSCN, NCOR2, TMEM88, PKD1P1, DDX11, CCNB2P1, CARMIL2, FOXK1, ANO9, ANP32CP, XXCOS-LUCA11.5, CLCNKA, RP11-720N19.1, FBXL16, TNFRSF25, RUNX1, PKD1P6, SLC4A1APP1, TTYH3, RP11-426L16.10, LRP3, ENTPD2, ACVR1B, ACAP3, SRPK3,
SLC12A7, RP11-613E4.4, ARHGEF11, FGF20, UTP3, ACCS, AC136616.1, PTDSS2, FRMD4A, RPL23AP86, SLC19A1, TNK2, CLIP3, SS18L1, RPL17P25, CH17-128G5.1, TMEM184A, ZBTB45P1, TCHH, RP11-447L10.1, TP53TG5, ZNF790, VDAC1P13, ANKRD20A11P, EFEMP2,
CLN8, NPEPL1, AKAP8L, ARFRP1, RPEP4, RNASE10, GAK, CREBBP, KCNA6, NKD2, ZNF746, POM121, PRELID1, COL6A2, BAZ2A, PLEKHF1, RTEL1-TNFRSF6B, RP11-1H8.4, DTX2P1, CACNA1B, RP3-344J20.1, CLDN9, UGT2A1, ACTG1P22, HSPA7,
ENDOV, ABCA2, AXIN1, NMD3P2, RP11-536L3.4, AL513122.1, COL6A1, IGLC7, GPR68, RHCG, SLC35F3, ARHGAP4, LMX1B, LLGL1, SLC2A6, PEAK3, IGHV3OR16-10, ZBTB12BP, NOTCH1, ADCY7, ZNF512B, AC010980.2, NXF3, RP11-125H8.1, RP1-106C24.1,
ALAS2, POU5F1P5, YJU2B, MAGEB4, ESCO1, U82695.9, BANP, IDUA, KMT2B, RP11-374I15.1, RP11-434D2.11, CH507-9B2.5, KRTAP12-4, SLC39A6, TSC2, AQP12B, FSCN2, UNC5B, SYCE1, MGAT3, AP000721.4, ARHGAP33, SCRN2, RP11-402P6.5, RPL23AP62,
POFUT2, RP11-857B24.3, ARRDC1, SLC12A5, ADAM8, RP11-76H14.2, RP11-359P18.6, SLC16A1P1, CUBNP2, SIGLEC27P, MYO15A, ZNF75A, GPR152, SYTL1, MCF2L, ZFYVE9P1, MTND5P31, PDLIM1P1, IGKV1D-22, ATP13A1, ANKRD26P4, MTND5P14, ART1, RP11-635N19.2, AHI1

Transcription factor: ZBTB32 (zinc finger and BTB domain containing 32)
